Organism: Canis lupus familiaris
Source: Gene Ontology annotations
Aspect: biological process
Evidence codes: IBA biological aspect of ancestor; IEA electronic annotation

Genes annotated directly: involved in, IEA (14):
- CYP27B1 (cytochrome P450 family 27 subfamily B member 1)
- CITED1 (Cbp/p300 interacting transactivator with Glu/Asp rich carboxy-terminal domain 1)
- CXCL16 (C-X-C motif chemokine ligand 16)
- TRIM21 (tripartite motif containing 21)
- MEFV (MEFV innate immunity regulator, pyrin)
- KYNU (kynureninase)
- SHFL (shiftless antiviral inhibitor of ribosomal frameshifting)
- IL23R (interleukin 23 receptor)
- CALCOCO2 (calcium binding and coiled-coil domain 2)
- NUB1 (negative regulator of ubiquitin like proteins 1)
- SP100 (SP100 nuclear antigen)
- SNCA (synuclein alpha)
- CIITA (class II major histocompatibility complex transactivator)
- DLA-DQA1 (major histocompatibility complex, class II, DQ alpha 1)

Genes annotated directly: involved in, IBA; IEA (12):
- A0A8I3S6W3
- A0A8I3NJ60
- LOC606890 (interferon-induced transmembrane protein 1)
- A0A8I3S711
- LOC119864113 (interferon-induced transmembrane protein 1-like)
- LOC119864112 (interferon-induced transmembrane protein 1-like)
- LOC119864114 (interferon-induced transmembrane protein 1-like)
- LOC119864110 (interferon-induced transmembrane protein 1-like)
- LOC483396 (interferon-induced transmembrane protein 1-like)
- A0A8I3QW15
- LOC475935 (interferon-induced transmembrane protein 1-like)
- A0A8I3SC01

Further genes annotated to more specific terms (22):
- AIF1 (allograft inflammatory factor 1)
- CAMK2A (calcium/calmodulin dependent protein kinase II alpha)
- CD200 (CD200 molecule)
- CELSR3 (cadherin EGF LAG seven-pass G-type receptor 3)
- DAPK1 (death associated protein kinase 1)
- DAPK3 (death associated protein kinase 3)
- EPRS1 (glutamyl-prolyl-tRNA synthetase 1)
- GBP1 (guanylate binding protein 1)
- IFNG (interferon gamma)
- IFNGR1 (interferon gamma receptor 1)
- IL12RB1 (interleukin 12 receptor subunit beta 1)
- IRF1 (interferon regulatory factor 1)
- JAK1 (Janus kinase 1)
- PDE12 (phosphodiesterase 12)
- RPL13A (ribosomal protein L13a)
- RPS6KB1 (ribosomal protein S6 kinase B1)
- STAT1 (signal transducer and activator of transcription 1)
- SYNCRIP (synaptotagmin binding cytoplasmic RNA interacting protein)
- TLR2 (toll like receptor 2)
- TLR4 (toll like receptor 4)
- TNF (tumor necrosis factor)
- WNT5A (Wnt family member 5A)

GO term: response to type II interferon
Any process that results in a change in state or activity of a cell or an organism (in terms of movement, secretion, enzyme production, gene expression, etc.) as a result of an interferon-gamma stimulus. Interferon-gamma is also known as type II interferon.
Identifier: GO:0034341
Synonyms: response to immune interferon
Parent terms: is a response to cytokine; part of innate immune response
Child terms with annotated genes: cellular response to type II interferon (22)
